Organism: Homo sapiens
Source: Harmonizome dataset GeneRIF Biological Term Annotations
Set type: biological term
Association: gene-biological term associations from literature-supported statements describing functions of genes
Measurement: association by literature curation

Genes (8):
- DEFA1 (defensin alpha 1)
- HBEGF (heparin binding EGF like growth factor)
- HSP90AB1 (heat shock protein 90 alpha family class B member 1)
- IL1A (interleukin 1 alpha)
- PLAUR (plasminogen activator, urokinase receptor)
- PPIA (peptidylprolyl isomerase A)
- TRADD (TNFRSF1A associated via death domain)
- TXNRD1 (thioredoxin reductase 1)

Set: diphtheria
A primary bacterial infectious disease that is characterized by sore throat, low fever, and an adherent membrane (a pseudomembrane) on the tonsils, pharynx, and/or nasal cavity. A milder form of diphtheria can be restricted to the skin. It is caused by Corynebacterium diphtheriae, an aerobic Gram-positive bacterium. Diphtheria toxin spreads through the bloodstream and can lead to potentially life-threatening complications that affect other organs of the body, such as the heart and kidneys. (Experimental Factor Ontology, EFO_0005549)
